Organism: Homo sapiens
Source: Enrichr library PFOCR Pathways 2023
Set type: genes read from a pathway figure of a published paper
Resource: https://pfocr.wikipathways.org/

Genes (9):
FOXA2 LMX1A LMX1B MSX1 NKX6-1 OTX2 PITX3 SHH WNT1

Gene set: PMC2788512 F7
Study: PMC2788512
